# Traf6

Organism: Mus musculus
Source: miEAA, miRTarBase mature

microRNAs (5):
- mmu-miR-125a-5p
- mmu-miR-144-3p
- mmu-miR-146a-3p
- mmu-miR-124-3p
- mmu-miR-146a-5p
